# Acromesomelic dysplasia, Maroteaux type ORPHA:40

Organism: Homo sapiens
Source: Enrichr library Orphanet Augmented 2021
Set type: genes associated with a disease
Resource: http://www.orphadata.org/

Genes (101):
ADAM33, ADAMTS12, ADAMTSL1, ADGRL4, AEBP1, ANGPTL2, ARHGAP23, ARHGEF17, ARHGEF25, ARMCX2, BGN, BMERB1, C1QTNF5, CACNA2D1, CCN2, CD248, CDH11, CLIP3, CNN3, CNTNAP1, COL16A1, COL1A1, COL1A2, COL3A1, COL4A1,
COL5A1, COL5A2, COL6A1, CORO2B, CRYAB, DCHS1, DDR2, DKK3, DMPK, EDNRA, EFEMP2, FAM171A1, FAT4, FBN1, FBXL7, FLNC, GJA1, GPC1, HSPB2, HSPB6, HSPG2, ISLR, ITGA7, LAMA2, LDB2,
LMOD1, MAP4, MEDAG, MEGF8, MFGE8, MOCS1, MPRIP, MRGPRF, MXRA8, NACAD, NFATC4, NFE2L1, NLGN2, NPR2, NTM, NYNRIN, P3H3, PAMR1, PCBP4, PCDH18, PCDHB15, PCDHGA2, PCDHGA3, PCDHGA4, PCDHGB7,
PCDHGC3, PCOLCE, PDGFRB, PLXNB1, POSTN, PPP1R3C, PTN, RBFOX2, RGMB, SEMA6C, SGCB, SGCE, SLC12A4, SMARCA1, SPTBN1, SSC5D, TAGLN, TCEAL7, TEK, THBS2, THY1, TNS2, TPM2, TRO, TRPC1,
ZFYVE9
